Disease: angiomyolipoma
Species: Danio rerio
Database: Alliance of Genome Resources disease annotations
Description: A cell type benign neoplasm that is primarily located in the kidneys but may be found in the lungs, liver or other organs and is derived from perivascular epithelioid cells.
Identifier: DOID:3314
Synonyms: angiomyolipomas
Parent terms: is a cell type benign neoplasm; is a perivascular epithelioid cell tumor; is a Adipose Tissue Neoplasms
Child terms with annotated genes: hepatic angiomyolipoma (1); kidney angiomyolipoma (1)
Evidence codes: IEA electronic annotation

Associated genes (7):
- ogg1 (8-oxoguanine DNA glycosylase): implicated via orthology, IEA based on OGG1 (Hsa)
- ptena (phosphatase and tensin homolog A): marker via orthology, IEA based on PTEN (Hsa)
- ptenb (phosphatase and tensin homolog B): marker via orthology, IEA based on PTEN (Hsa)
- stat1a (signal transducer and activator of transcription 1a): marker via orthology, IEA based on STAT1 (Hsa)
- stat1b (signal transducer and activator of transcription 1b): marker via orthology, IEA based on STAT1 (Hsa)
- stat3 (signal transducer and activator of transcription 3 (acute-phase response factor)): marker via orthology, IEA based on STAT3 (Hsa)
- tsc2 (TSC complex subunit 2): marker via orthology, IEA based on TSC2 (Hsa)

Further genes annotated to more specific terms (1):
- mtor (mechanistic target of rapamycin kinase)
